# ANKZF1 (ankyrin repeat and zinc finger peptidyl tRNA hydrolase 1)

Organism: Homo sapiens
Source: ChEA3 tissue library, prostate
Content: genes co-expressed with the factor in samples of this tissue

Co-expressed genes (300):
STK36 ZNF692 RBM6 SLC26A6 ATG4B CDK5RAP3 SLC4A3 CLK1 AC093838.4 CCNL2 DNAJB2 AHSA2P LPIN3 ZNF251 PFKFB4 WASH2P ELMOD3 PLXNB1 STK11IP RBM5 MLPH CAPS CAPN10 MICALL2 IFT172
COL5A2 PILRB HOOK2 CRELD1 NAGK CCDC191 ZSWIM8 PROM2 KHDC4 NBEAL2 FER1L4 ACAD11 UNC13D COPS7B OBSL1 STRA6 GMPPA AKAP17A TMC4 STAT2 SRSF5 APOBEC3G SEMA4C PPFIA4 IP6K2
GABBR1 ENGASE ENTPD6 RP11-488L18.4 ZNF514 KDM3A PXDN CALCOCO1 RECQL5 MAPK8IP3 ZNF266 D2HGDH TTC31 STAG3L5P MUC5B KLC4 RP11-272G22.2 FAM193B TTC21A YJU2B PAEP TIA1 NPEPL1 MSMP AP1G2
SLC23A3 DGKD DRAXINP1 PNKP AMT EIF2B4 DYSF SLC6A1 DIS3L2 BRD9 AKAP8L P4HTM LAMB2 CCDC159 ZFAND2B PHKA2 CLK2 INO80B USP4 ARFGAP1 SCNN1G ZNF513 RP4-800G7.2 COLQ DNAH1
NISCH ATG16L1 CPT1B GBA2 PRKRIP1 TMEM74B DOCK6 RP11-949J7.8 PLXNB3 DLX1 NDRG1 STOML3 OSBPL7 UBA7 WDR6 CTDSP1 ANO8 UCN2 PDCL3P4 MNMIP1 HERC2P2 TSPOAP1 TBC1D8 KRT86 INAVA
RGL3 SNORC NSUN5P1 IL17RE DNPEP PRPF3 ERCC3 AUP1 ITGA10 PLCG1 MANSC4 INPP4A FCHSD1 ROS1 SYNGAP1 TSNARE1 ZNF783 DNMT3A ZNF76 LRP5L GIGYF1 CLASRP PTK6 SLC51A ZNF444
HDAC7 ZNF133 MRPS18AP1 ZNF248 AC093162.5 SEMA3F TJAP1 MST1 CRYBA2 PARP3 CPZ IDUA MYH16 TRAPPC12 CACNA2D2 EGFL8 TRAF5 FAHD2CP LOXL1 SETD4 TMEM175 REV1 SEMA3B KANSL3 CYTH2
IL17RC TTLL3 ORMDL1 ABCC5 OXER1 VIT CLEC4F RNF123 RP5-966M1.6 ZNF707 ARGLU1 AP5Z1 MAPRE3 GORASP1 KRT75 ZAP70 PPP2R3B RFX8 LENG8 SH3RF3 FAHD2A DMRTC2 PLB1 RAPGEF4 OR7E91P
SF3B1 GHRHR MIB2 OFD1 PLAU APBB3 PFN4 RHPN1 ABCG5 SETD5 DYNC2LI1 METAP1D ANKRD53 ECEL1 PJVK RHBDF1 CCR3 ARHGEF33 FBLN7 RGS11 PARP10 FTOP1 SUGP2 PABPN1 FAM156A
GALNT6 CCDC40 CEACAM19 PDCD1 NADSYN1 RP11-546M4.1 CCDC9B XXCOS-LUCA11.5 LGALS3BP TYK2 SCG5 TNK2 NRADDP LYG1 HEMK1 DENND2A ENDOV GCKR MOGS PMS2P3 MAST2 HNMT DCAF5 IL15 ZNF7
P4HA1 PPOX IKBKB CDK10 CIMIP2C TNFRSF25 RIMBP2 PLEKHH2 SIN3B RABL2A MATN3 IHH CD207 MARK2P11 AC024937.6 ESPNL CSAD SHFL TACR1 BHLHE41 FAM78B CTB-60B18.15 TMEM44 AC097359.2 RUFY4
LLNLR-271C9.1 SLC12A9 OPN3 C2orf68 TNN ZNF767P PLEKHG5 PDGFB PODXL UCN CUL9 ZNF316 LUC7L STX1A ALOX5AP CCR5 VAX2 KRT8P15 CXCR2P1 HOXD3 PHF1 RP11-274B21.3 NDUFAF4P3 ADGRF3 MITD1
